Phenotype: increased tumor growth/size
Species: Mus musculus
Database: Mouse Genome Informatics, Mammalian Phenotype annotations of single-gene genotypes
Description: greater than expected development of tumorous growth when compared to controls
Identifier: MP:0003721
Synonyms: increased tumour growth/size
Parent terms: is a abnormal tumor morphology

Genes whose perturbation gives this phenotype (50):
- A4gnt (alpha-1,4-N-acetylglucosaminyltransferase): A4gnt<tm1Jnaka>/A4gnt<tm1Jnaka> PMID:22307328
- Acot12 (acyl-CoA thioesterase 12): Acot12<em1Holi>/Acot12<em1Holi> PMID:37150501
- Adamts12 (ADAM metallopeptidase with thrombospondin type 1 motif 12): Adamts12<tm1Agno>/Adamts12<tm1Agno> PMID:20208563
- Apc (APC, WNT signaling pathway regulator): Apc<tm1.1Tyj>/Apc<+> PMID:20010873; Apc<Gt(XA018)Byg>/Apc<+> PMID:20886217
- Arhgap18 (Rho GTPase activating protein 18): Arhgap18<tm1a(KOMP)Wtsi>/Arhgap18<tm1a(KOMP)Wtsi> PMID:25425145
- B3gnt6 (UDP-GlcNAc:betaGal beta-1,3-N-acetylglucosaminyltransferase 6): B3gnt6<tm1Lx>/B3gnt6<tm1Lx> PMID:17517967
- Bub1b (BUB1B, mitotic checkpoint serine/threonine kinase): Bub1b<tm2.1Jvd>/Bub1b<+> PMID:23300461; Bub1b<tm1.1Jvd>/Bub1b<+> PMID:31738183; Bub1b<tm3.1Jvd>/Bub1b<+> PMID:31738183; 1 more
- Cd160 (CD160 antigen): Cd160<tm1Yxf>/Cd160<tm1Yxf> PMID:25711213
- Cd226 (CD226 antigen): Cd226<tm1.1Cln>/Cd226<tm1.1Cln> PMID:19029380
- Cdkn2a (cyclin dependent kinase inhibitor 2A): Cdkn2a<tm1Cjs>/Cdkn2a<tm1Cjs> PMID:15314658
- Cxcl16 (C-X-C motif chemokine ligand 16): Cxcl16<tm1Syon>/Cxcl16<tm1Syon> PMID:18056360
- Cygb (cytoglobin): Cygb<tm1Nka>/Cygb<tm1Nka> PMID:21684245; Cygb<tm1Nka>/Cygb<+> PMID:21684245
- Fkbpl (FK506 binding protein-like): Fkbpl<tm1(KOMP)Wtsi>/Fkbpl<+> PMID:25767277; Fkbpl<tm1.1(KOMP)Wtsi>/Fkbpl<+> PMID:25767277
- Gpr68 (G protein-coupled receptor 68): Gpr68<tm1Yaxu>/Gpr68<tm1Yaxu> PMID:19479052
- Gzma (granzyme A): Gzma<tm1Ley>/Gzma<tm1Ley> PMID:17919943
- H19 (H19, imprinted maternally expressed transcript): H19<tm1Lda>/H19<tm1Lda> PMID:18719115
- Hdac11 (histone deacetylase 11): Hdac11<tm1.2Mrl>/Hdac11<tm1.2Mrl> PMID:25155994
- Icam1 (intercellular adhesion molecule 1): Icam1<tm1Bay>/Icam1<tm1Bay> PMID:16412045
- Ifnar1 (interferon (alpha and beta) receptor 1): Ifnar1<tm1Agt>/Ifnar1<tm1Agt> PMID:17190817
- Ifnb1 (interferon beta 1, fibroblast): Ifnb1<tm1Acgp>/Ifnb1<tm1Acgp> PMID:14597717
- Ighg2c (immunoglobulin heavy constant gamma 2C): Ighg2c<em2Wliu>/Ighg2c<em2Wliu> PMID:35133976
- Il22ra2 (interleukin 22 receptor, alpha 2): Il22ra2<tm2Vlcg>/Il22ra2<tm2Vlcg> PMID:23075849
- Itgb3 (integrin beta 3): Itgb3<tm1Hyn>/Itgb3<tm1Hyn> PMID:11786903
- Kit (Kit proto-oncogene receptor tyrosine kinase): Kit<tm5.1Bsm>/Kit<+> PMID:22652566
- Klf10 (Kruppel-like transcription factor 10): Klf10<tm1Wkle>/Klf10<tm1Wkle> PMID:22349513
- Klhl22 (kelch-like 22): Klhl22<em1Cya>/Klhl22<em1Cya> PMID:33109719
- Layn (layilin): Layn<em2Romd>/Layn<em2Romd> PMID:32539073
- Lrg1 (leucine-rich alpha-2-glycoprotein 1): Lrg1<tm1.1Tnaka>/Lrg1<tm1.1Tnaka> PMID:25826092
- Lyg1 (lysozyme G-like 1): Lyg1<tm1(KOMP)Vlcg>/Lyg1<tm1(KOMP)Vlcg> PMID:28507796
- Map3k8 (mitogen-activated protein kinase kinase kinase 8): Map3k8<tm1.2Gkl>/Map3k8<tm1.2Gkl> PMID:23064365
- Mir122 (microRNA 122): Mir122<tm1.1Kgh>/Mir122<tm1.1Kgh> PMID:22820288
- Mki67 (antigen identified by monoclonal antibody Ki 67): Mki67<em1Dfis>/Mki67<+> PMID:33658388
- Nr4a1 (nuclear receptor subfamily 4, group A, member 1): Nr4a1<tm1Jmi>/Nr4a1<tm1Jmi> PMID:27814941
- Paqr3 (progestin and adipoQ receptor family member III): Paqr3<tm1Ychn>/Paqr3<tm1Ychn> PMID:18550569
- Pdcd1lg2 (programmed cell death 1 ligand 2): Pdcd1lg2<tm1Dmp>/Pdcd1lg2<tm1Dmp> PMID:15897272
- Plcl1 (phospholipase C-like 1): Plcl1<tm1.1Matk>/Plcl1<tm1.1Matk> PMID:24591640
- Plk3 (polo like kinase 3): Plk3<tm1Dai>/Plk3<tm1Dai> PMID:18519666
- Postn (periostin, osteoblast specific factor): Postn<tm1Kudo>/Postn<tm1Kudo> PMID:18190787
- Ppargc1a (peroxisome proliferative activated receptor, gamma, coactivator 1 alpha): Ppargc1a<tm1.1Amos>/Ppargc1a<tm1.1Amos> PMID:21467224
- Prf1 (perforin 1 (pore forming protein)): Prf1<tm1Tsc>/Prf1<tm1Tsc> PMID:17919943
- Rnf19b (ring finger protein 19B): Rnf19b<tm1Jkorn>/Rnf19b<tm1Jkorn> PMID:19915045
- Rras (RAS oncogene related): Rras<tm1Itl>/Rras<tm1Itl> PMID:22174156; Rras<tm1Itl>/Rras<+> PMID:22174156
- S1pr2 (sphingosine-1-phosphate receptor 2): S1pr2<tm1Ytak>/S1pr2<tm1Ytak> PMID:20068174
- Sell (selectin, lymphocyte): Sell<tm1Tft>/Sell<tm1Tft> PMID:16412045
- Sparc (secreted acidic cysteine rich glycoprotein): Sparc<tm1Hwe>/Sparc<tm1Hwe> PMID:12588887
- Stard13 (StAR related lipid transfer domain containing 13): Stard13<tm1a(KOMP)Wtsi>/Stard13<tm1a(KOMP)Wtsi> PMID:20208559
- Tgm2 (transglutaminase 2, C polypeptide): Tgm2<tm1Gml>/Tgm2<tm1Gml> PMID:16294209
- Ticam1 (TIR domain containing adaptor molecule 1): Ticam1<tm1Tsse>/Ticam1<tm1Tsse> PMID:17190817
- Tnfsf10 (tumor necrosis factor (ligand) superfamily, member 10): Tnfsf10<tm1Sdg>/Tnfsf10<tm1Sdg> PMID:12209637
- Wdfy4 (WD repeat and FYVE domain containing 4): Wdfy4<em1Jkln>/Wdfy4<em1Jkln> PMID:35617964
